microRNA set: Chromosome UScaf1770
Species: Sus scrofa
Database: miEAA, miRBase Chromosomes mature

microRNAs (2):
ssc-miR-455-5p, ssc-miR-455-3p
